Organism: Homo sapiens
Source: DSigDB
Evidence: ChEMBL activity

Targets (3):
- EHMT2 (euchromatic histone lysine methyltransferase 2): Potency 17782.8 nM
- MAPT (microtubule associated protein tau): Potency 19952.6 nM
- RECQL (RecQ like helicase): Potency 6309.6 nM

Compound: 57256-34-5
